CD8+ T cell, Undefined
Mus musculus, CellMarker 2.0

Cell Ontology: CL:0000625
Tissue: Undefined
Condition: normal

Marker genes (5):
- Cd27 (CD27 antigen): company (PMID )
- Cd28 (CD28 antigen): company (PMID )
- Cd3e (CD3 antigen, epsilon polypeptide): reported as CD3; company (PMID )
- Cd5 (CD5 antigen): company (PMID )
- CD8: company (PMID )
